# ATG1

Organism: Saccharomyces cerevisiae
Source: YeastEnrichr library PPI Hubs BioGRID 2018
Set type: interaction partners of the named gene

Genes (266):
YAP1, MIG2, PRC1, TVP23, RDS2, DEG1, UBA4, TYE7, PKP2, ATG29, BNR1, NAB3, ATG4, TPK3, PIG1, RPS26B, DGR2, DBP9, RPA43, SFT2, AVO1, CMS1, ZIP1, YPL257W-A, SNU114,
ACL4, QDR3, CRN1, RIO1, PUF2, MBP, SKT5, ATG8, AIM21, SPT16, SLX5, IPI3, VAC8, ENT5, OTU2, HSH155, DRS1, YDR034C-C, PTR3, VHS3, BUD4, NAP1, YLR410W-A, MGA1, NBA1,
UBP6, UBP7, RPA34, LRS4, ATG13, HSL7, VPS1, LCP5, ORM2, ATG17, IRC4, BUD27, SEC4, AIM3, ATG2, YGR130C, NDE2, TES1, SIP2, RRP15, YEL1, YOL103W-A, VIP1, KIN3, SSH4,
PAH1, SSD1, CDC3, TFC6, HRP1, YNL054W-A, HHT2, NVJ2, LSB3, PHO4, YDR239C, CNS1, HDA2, HAS1, CDC13, PHO85, DPC29, CCR4, ELF1, SEC2, YHR214C-C, APP1, DDR48, GZF3, LEU3,
ATG31, SNU56, STB3, MPT5, CHA4, ALG14, MDG1, UBP10, KAR2, SPC42, ATG18, YNG2, SEC26, KRS1, ATG1, YPR158C-C, SKA1, ESBP6, YML045W-A, PDE1, KNS1, YPT1, MFT1, APN1, NDL1,
CMR1, TOM71, IRC5, SSF2, APM2, AVT3, LEO1, GLO3, ERB1, FKS1, RSP5, SPO21, LIN1, UBX5, MCM4, DAL82, MTC6, NCL1, ALY1, PDS1, BUD21, OSH3, ARE2, ALR2, ATG21,
ARC1, GAL7, NSR1, CEP3, SSO1, HCA4, YNL284C-A, BUD3, GAL10, MIL1, IWR1, UTP25, RTK1, CRM1, RRP5, MBR1, VPS55, HHT1, SIP5, ALY2, BDF2, COY1, YNL165W, FRT2, SCD6,
SCT1, SAC6, YAP3, BIT2, HXT1, YPR158W-A, BMH2, YGR038C-A, ATG19, YGR126W, GTT3, YLR125W, IES5, CDC48, IST2, NOP53, SEC23, RPL40B, YPT11, YKR041W, LFT1, CTI6, FPS1, UBP9, PET130,
MSB3, MAP1, CWC24, DRE2, YPR084W, UBP11, LRP1, DIA1, SPC72, APE1, UBP12, STP3, VPS13, CRZ1, BIR1, LHP1, YKR045C, YPR137C-A, PIL1, SVF1, SHE3, IRC7, BIK1, PLC1, NOB1,
CDC55, JJJ1, MSP1, YLR257W, CWC25, MSS4, NEJ1, PFK26, DED1, ATG11, HEK2, ISW1, ALR1, NAB2, SRO7, RCI37, ABP140, NPA3, SGV1, WHI5, KXD1, SSB2, SRP40, LSM4, RGC1,
SMY1, ELM1, YER034W, ARP8, TDA3, MLO127, ATG9, PGA2, AQY3, HCR1, ATG34, IMH1, SAS10, YGR027W-A, SPO13, YBL055C
